Set: Lipid-Rich Carcinoma
Species: Homo sapiens
Database: Harmonizome dataset DisGeNET Gene-Phenotype Associations
Link: https://www.disgenet.org/browser/0/1/0/C0334318
Set type: phenotype
Association: gene-phenotype associations curated from genetic association studies
Measurement: genetic association by data aggregation from genome-wide association and other genetic association studies

Genes (8):
- CKAP4 (cytoskeleton associated protein 4)
- ERBB2 (erb-b2 receptor tyrosine kinase 2)
- ESR1 (estrogen receptor 1)
- KRT14 (keratin 14)
- PGR (progesterone receptor)
- RPE65 (retinoid isomerohydrolase RPE65)
- TP63 (tumor protein p63)
- UVRAG (UV radiation resistance associated)
